Organism: Aspergillus nidulans FGSC A4
Source: Gene Ontology annotations
Aspect: biological process
Evidence codes: IBA biological aspect of ancestor; IEA electronic annotation

Genes annotated directly (1):
- ANIA_09408: involved in, IBA; IEA

Genes annotated directly: involved in, IBA (5):
ANIA_04245 stcK pkiC ANIA_07855 ANIA_07873

Genes annotated directly: involved in, IEA (4):
ANIA_07880, ANIA_09407, pkiB, stcJ

GO term: long-chain fatty acid biosynthetic process
The chemical reactions and pathways resulting in the formation of a long-chain fatty acid. A long-chain fatty acid has an aliphatic tail containing 13 to 22 carbons.
Identifier: GO:0042759
Synonyms: long-chain fatty acid anabolism; long-chain fatty acid biosynthesis; long-chain fatty acid formation; long-chain fatty acid synthesis
Parent terms: is a long-chain fatty acid metabolic process; is a fatty acid biosynthetic process
